Organism: Gallus gallus
Source: Gene Ontology annotations
Aspect: molecular function
Further genes annotated only to more specific terms: 1909
Evidence codes: IEA electronic annotation

Genes annotated directly: enables, IEA (8):
A0A8V0ZKM4 FLT4 JMJD4 KDR MASP1 MGEA5 PDIA4 THOP1

GO term: catalytic activity, acting on a protein
Catalytic activity that acts to modify a protein.
Identifier: GO:0140096
Parent terms: is a catalytic activity
Child terms with annotated genes: peptidyl-prolyl cis-trans isomerase activity (38); protein disulfide isomerase activity (12); protein-glutamine gamma-glutamyltransferase activity (8); ADP-ribosylarginine-[protein] hydrolase activity (1); arginyl-tRNA--protein transferase activity (1); biotin--[biotin carboxyl-carrier protein] ligase activity (1); dihydrolipoyllysine-residue succinyltransferase activity (1); dolichyl-phosphate-mannose-protein mannosyltransferase activity (7); holocytochrome-c synthase activity (1); peptidylamidoglycolate lyase activity (1); polypeptide N-acetylgalactosaminyltransferase activity (15); protein kinase activity (480); protein-lysine 6-oxidase activity (10); phosphoprotein phosphatase activity (150); dihydrolipoyllysine-residue acetyltransferase activity (2); tubulin-tyrosine ligase activity (1); peptide-methionine (S)-S-oxide reductase activity (2); peptidase activity (498); protein methyltransferase activity (78); protein prenyltransferase activity (5); palmitoyl-(protein) hydrolase activity (14); procollagen-lysine 5-dioxygenase activity (2); protein-tyrosine sulfotransferase activity (2); microtubule severing ATPase activity (7); ubiquitin-like modifier activating enzyme activity (9); protein-disulfide reductase activity (29); glutaminyl-peptide cyclotransferase activity (1); peptidyl-lysine N6-myristoyltransferase activity (2); deoxyhypusine monooxygenase activity (1); protein-cysteine S-acyltransferase activity (25); protein-phosphatidylethanolamide deconjugating activity (3); ubiquitin-like protein transferase activity (363); protein xylosyltransferase activity (2); peptidyl-proline dioxygenase activity (11); protein lysine deacetylase activity (19); peptide-methionine (R)-S-oxide reductase activity (2); lipoyl(octanoyl) transferase activity (1); peptidyl-cysteine S-nitrosylase activity (2); protein-malonyllysine demalonylase activity (1); peptidyl-histidine dioxygenase activity (3); [protein]-asparagine 3-dioxygenase activity (1); protein deglycase activity (1); protein adenylylhydrolase activity (1); peptide-O-fucosyltransferase activity (4); protein-glucosylgalactosylhydroxylysine glucosidase activity (1); procollagen galactosyltransferase activity (2); protein-glutamine glutaminase activity (1); protein methylesterase activity (1); microtubule plus end polymerase activity (1); peptidyl-aspartic acid 3-dioxygenase activity (2); protein-glycine ligase activity (2); protein-glutamic acid ligase activity (9); protein-N-terminal glutamine amidohydrolase activity (1); peptidyl-lysine 5-dioxygenase activity (1); protein O-acetylglucosaminyltransferase activity (3); protein-ribulosamine 3-kinase activity (2); [protein]-3-O-(N-acetyl-D-glucosaminyl)-L-serine/L-threonine O-N-acetyl-alpha-D-glucosaminase activity (1); peptidyl-lysine 3-dioxygenase activity (1); peptidyl-lysine 4-dioxygenase activity (1); peptidyl-arginine 3-dioxygenase activity (1)
